aorta morphogenesis
Homo sapiens, Harmonizome dataset GO Biological Process Annotations 2023

The process in which the anatomical structures of an aorta are generated and organized. An aorta is an artery that carries blood from the heart to other parts of the body. (Gene Ontology, GO_0035909)

Link: http://amigo.geneontology.org/amigo/term/GO_0035909
Set type: biological process
Association: gene-biological process associations from curated gene annotations
Measurement: association by literature curation

Genes (18):
ACVRL1, ADAMTS9, BMPR1A, DLL4, EFEMP2, ENG, HEY1, HEY2, JAG1, LRP1, MYLK, PDGFRB, PROX1, RBPJ, TBX1, TBX2, TFAP2B, TGFBR2
